GO term: intracellular canaliculus
Species: Xenopus tropicalis
Database: Gene Ontology annotations
Description: An apical plasma membrane part that forms a narrow enfolded luminal membrane channel, lined with numerous microvilli, that appears to extend into the cytoplasm of the cell. A specialized network of intracellular canaliculi is a characteristic feature of parietal cells of the gastric mucosa in vertebrates.
Identifier: GO:0046691
Synonyms: canalicular membrane
Parent terms: is a cellular anatomical structure; part of apical plasma membrane
Aspect: cellular component
Evidence codes: IEA electronic annotation

Genes annotated directly (1):
- aqp8 (aquaporin 8): located in, IEA
